# fatty acyl-CoA hydrolase activity

Organism: Xenopus laevis
Source: Gene Ontology annotations
Aspect: molecular function
Evidence codes: IEA electronic annotation; ISS sequence or structural similarity

Catalysis of the reaction: a fatty acyl-CoA + H2O = a fatty acid + CoA + H+.

Genes annotated directly (5):
- ppt2.L (palmitoyl-protein thioesterase 2 L homeolog): enables, ISS
- acot8.S (acyl-CoA thioesterase 8 S homeolog): enables, IEA
- ppt2l.L (palmitoyl-protein thioesterase 2 like L homeolog): enables, ISS
- acot13.S (acyl-CoA thioesterase 13 S homeolog): enables, IEA
- acot7.L (acyl-CoA thioesterase 7 L homeolog): enables, IEA

Further genes annotated to more specific terms (3):
- hibch.L (3-hydroxyisobutyryl-CoA hydrolase L homeolog)
- desi1.L (desumoylating isopeptidase 1 L homeolog)
- desi2.L (desumoylating isopeptidase 2 L homeolog)

Identifier: GO:0047617
Synonyms: acyl-CoA thioesterase activity; acyl-CoA thiolesterase activity
Parent terms: is a acyl-CoA hydrolase activity
Child terms with annotated genes: long-chain fatty acyl-CoA hydrolase activity (2); short-chain fatty acyl-CoA hydrolase activity (1)
